Cell type: Mesothelial cell, Liver
Species: Mus musculus
Database: CellMarker 2.0
Cell Ontology: CL:0000077
Papers: Perivenous Stellate Cells Are the Main Source of Myofibroblasts and Cancer-Associated Fibroblasts Formed After Chronic Liver Injuries. Hepatology (Baltimore, Md.) 2021 (PMID 33817801) | Portal Fibroblast with mesenchymal stem cell features form a reservoir of proliferative myoFibroblast in liver fibrosis. Hepatology (Baltimore, Md.) 2022 (PMID 35278227)
Tissue: Liver
Condition: normal

Marker genes (2):
- Upk1b (uroplakin 1B): experiment (PMID 35278227)
- Msln (mesothelin): experiment (PMID 33817801, 35278227)
